nucleotidyltransferase activity (GO:0016779)
Caenorhabditis elegans, WormEnrichr library Coexpression Predicted GO Molecular Function 2018

Set type: genes predicted for the term from their co-expression with genes already linked to it

Genes (108):
- him-1 (Structural maintenance of chromosomes protein 1)
- W04B5.5 (non-specific serine/threonine protein kinase)
- smrc-1 (SWI/SNF-related matrix-associated actin-dependent regulator of chromatin subfamily A-like protein 1 homolog)
- snpc-1.3 (SNAPc (Small Nuclear RNA Activating Complex) homolog)
- aap-1 (SH2 domain-containing protein)
- puf-6 (Pumilio domain-containing protein 6)
- K12D12.5 (RNase H domain-containing protein)
- gcn-2 (Eukaryotic translation initiation factor 2-alpha kinase gcn-2)
- inx-14 (Innexin-14)
- glo-2 (Biogenesis of lysosome-related organelles complex 1 subunit 6;Biogenesis of lysosome-related organelles complex 1 subunit 7)
- atm-1 (Serine/threonine-protein kinase ATM)
- snpc-1.2 (SNAPc (Small Nuclear RNA Activating Complex) homolog)
- cku-70 (Ku domain-containing protein)
- mdt-20 (Mediator of RNA polymerase II transcription subunit 20)
- dcap-2 (m7GpppN-mRNA hydrolase dcap-2)
- hira-1 (Protein HIRA;Protein HIRA-like C-terminal domain-containing protein)
- gld-3 (Defective in germ line development protein 3)
- mtm-1 (Phosphatidylinositol-3,5-bisphosphate 3-phosphatase mtm-1)
- taf-11.3 (Transcription initiation factor TFIID subunit 11)
- toe-1 (HEAT repeat-containing protein 1 homolog)
- msh-2 (DNA mismatch repair proteins mutS family domain-containing protein)
- exos-8 (Ribosomal RNA-processing protein 43)
- drh-3 (Helicase ATP-binding domain-containing protein)
- Y48B6A.10 (Protein kinase domain-containing protein)
- fcd-2 (FANCD2)
- got-2.1 (Aspartate aminotransferase)
- ubr-4 (UBR-type domain-containing protein)
- mre-11 (Double-strand break repair protein mre-11)
- F52C6.3 (Ubiquitin-like domain-containing protein)
- hpr-17 (uncharacterized protein)
- glh-3 (ATP-dependent RNA helicase glh-3)
- chl-1 (ATP-dependent DNA helicase chl-1)
- trr-1 (Transcription-associated protein 1)
- rcor-1 (REST corepressor rcor-1)
- fan-1 (Fanconi-associated nuclease;Fanconi-associated nuclease 1 homolog)
- athp-2 (Bromodomain adjacent to zinc finger domain protein 1A)
- ddb-1 (DNA damage-binding protein 1)
- smgl-2 (ATP-dependent RNA helicase DHX34)
- C39B5.6 (Glutamyl-tRNA(Gln) amidotransferase subunit B, mitochondrial)
- K07E8.7 (Pseudouridine synthase)
- rpb-3 (DNA-directed RNA polymerase RpoA/D/Rpb3-type domain-containing protein)
- vps-15 (non-specific serine/threonine protein kinase)
- rpc-1 (DNA-directed RNA polymerase subunit)
- xpg-1 (XPG (Xeroderma Pigmentosum group G) DNA repair gene homolog)
- spo-11 (DNA topoisomerase (ATP-hydrolyzing);Meiotic recombination protein spo-11)
- znfx-1 (NFX1-type zinc finger-containing protein 1 homolog)
- cep-1 (Transcription factor cep-1)
- C27H6.9 (Mitochondrial genome maintenance exonuclease 1)
- tbp-1 (TATA-box-binding protein)
- ego-1 (RNA-directed RNA polymerase)
- npp-10 (Nuclear pore complex protein Nup98)
- taf-1 (Bromo domain-containing protein;Transcription initiation factor TFIID subunit 1)
- met-2 (Histone-lysine N-methyltransferase met-2)
- tsen-54 (tRNA-splicing endonuclease subunit Sen54 N-terminal domain-containing protein)
- msh-5 (MutS protein homolog 5)
- tbck-1 (TBC domain-containing protein kinase-like protein)
- T07F8.4 (ELM2 domain-containing protein)
- Y108F1.5 (Helicase-associated domain-containing protein)
- apc-17 (Anaphase-promoting complex subunit 1)
- rrf-3 (RNA-directed RNA polymerase)
- fbf-1 (Fem-3 mRNA-binding factor 1)
- gly-14 (Alpha-1,3-mannosyl-glycoprotein 2-beta-N-acetylglucosaminyltransferase)
- let-363 (Target of rapamycin homolog)
- scrt-1 (C2H2-type domain-containing protein)
- rad-50 (DNA repair protein rad-50;Zinc-hook domain-containing protein)
- rad-51 (DNA repair protein RAD51 homolog)
- cyn-9 (Peptidyl-prolyl cis-trans isomerase 9)
- ari-1.4 (Ariadne domain-containing protein;RBR-type E3 ubiquitin transferase)
- F55A11.4 (EF-hand domain-containing protein)
- pif-1 (ATP-dependent DNA helicase;ATP-dependent DNA helicase PIF1)
- pash-1 (DRBM domain-containing protein)
- mcu-1 (Calcium uniporter protein, mitochondrial)
- elpc-1 (Elongator complex protein 1)
- F10E7.11 (ELM2 domain-containing protein)
- mog-1 (putative pre-mRNA-splicing factor ATP-dependent RNA helicase mog-1)
- dna-2 (DNA replication ATP-dependent helicase/nuclease DNA2)
- hop-1 (Presenilin hop-1)
- pik-1 (Pelle-like serine/threonine-protein kinase pik-1)
- teg-4 (Splicing factor 3B subunit 3)
- pigo-1 (GPI ethanolamine phosphate transferase 3)
- sinh-1 (Stress-activated map kinase-interacting protein 1 homolog)
- such-1 (Suppressor of spindle checkpoint defect 1)
- pkc-3 (Protein kinase C-like 3)
- glp-1 (glp-1/Notch intracellular domain)
- pgs-1 (CDP-diacylglycerol--glycerol-3-phosphate 3-phosphatidyltransferase)
- lag-1 (Suppressor of hairless protein homolog)
- C23G10.7 (putative tRNA (uracil-O(2)-)-methyltransferase)
- atl-1 (Serine/threonine-protein kinase ATR;non-specific serine/threonine protein kinase)
- snpc-1.1 (snRNA-activating protein complex subunit 1)
- sut-6 (FHA domain-containing protein)
- msh-6 (DNA mismatch repair protein)
- rtel-1 (Regulator of telomere elongation helicase 1 homolog)
- eri-1 (3'-5' exonuclease eri-1)
- zyg-9 (Zygote defective protein 9)
- mcrs-1 (FHA domain-containing protein)
- rfp-1 (E3 ubiquitin-protein ligase bre-1)
- Y10G11A.1 (5'-nucleotidase)
- pole-1 (DNA polymerase epsilon catalytic subunit)
- ythc-2 (putative ATP-dependent RNA helicase spindle-E)
- lex-1 (Tat-binding homolog 7)
- polq-1 (DNA polymerase theta)
- cdc-7 (non-specific serine/threonine protein kinase)
- clk-2 (Telomere length regulation protein clk-2)
- erl-1 (Erlin)
- hpr-9 (Cell cycle checkpoint control protein;Cell cycle checkpoint protein hpr-9)
- apc-1 (Anaphase-promoting complex subunit 1)
- Y49F6B.9 (RBR-type E3 ubiquitin transferase)
- parn-1 (3'-5' exoribonuclease parn-1)
